Cell type: Glutamatergic cerebellar nuclei early (glucn early), Brain
Species: Mus musculus
Database: singleCellBase
Papers: Resolving medulloblastoma cellular architecture by single-cell genomics
Tissue: Brain

Markers, PMID 31341285 (3):
- Atoh1 (atonal bHLH transcription factor 1)
- Lhx9 (LIM homeobox protein 9)
- Meis2 (Meis homeobox 2)
